# Human betaherpesvirus 5 membrane protein US15 (gene: US15)

Organism: Homo sapiens
Source: Enrichr library Virus-Host PPI P-HIPSTer 2020
Set type: human proteins that interact, or are predicted to interact, with a virus or viral protein
Resource: http://phipster.org/

Genes (19):
APP, BAG3, BRCA1, CUL3, EP300, ESR1, GRB2, HSPA4, RB1, RBL1, RBL2, SRC, STAT1, STAT3, VHL, YWHAB, YWHAE, YWHAQ, YWHAZ
